Cell type: Leukocyte, Biliary tract
Species: Homo sapiens
Database: CellMarker 2.0
Cell Ontology: CL:0000738
Papers: Targeting tumor-associated macrophages and granulocytic myeloid-derived suppressor cells augments PD-1 blockade in cholangiocarcinoma. The Journal of clinical investigation 2020 (PMID 32663198)
Tissue: Biliary tract
Condition: normal

Marker genes (1):
- PTPRC (protein tyrosine phosphatase receptor type C): reported as CD45; experiment (PMID 32663198)
